negative regulation of protein deubiquitination
Bos taurus, Gene Ontology annotations

Any process that decreases the frequency, rate or extent of protein deubiquitination. Protein deubiquitination is the removal of one or more ubiquitin groups from a protein.

Identifier: GO:0090086
Parent terms: is a regulation of protein deubiquitination; is a negative regulation of protein modification by small protein conjugation or removal
Regulates: negatively regulates protein deubiquitination
Child terms with annotated genes: negative regulation of protein K48-linked deubiquitination (2)
Aspect: biological process
Evidence codes: ISS sequence or structural similarity

Genes annotated directly (1):
- TRIM21 (tripartite motif containing 21): involved in, ISS

Further genes annotated to more specific terms (2):
PARK7, UBXN1
